response to norepinephrine
Rattus norvegicus, Gene Ontology annotations

Any process that results in a change in state or activity of a cell or an organism (in terms of movement, secretion, enzyme production, gene expression, etc.) as a result of a norepinephrine stimulus. Norepinephrine is a catecholamine that has the formula C8H11NO3; it acts as a hormone, and as a neurotransmitter in most of the sympathetic nervous system.

Identifier: GO:0071873
Synonyms: response to noradrenaline stimulus; response to norepinephrine stimulus
Parent terms: is a response to catecholamine
Child terms with annotated genes: cellular response to norepinephrine stimulus (9)
Aspect: biological process
Evidence codes: IDA direct assay; IEP expression pattern; IMP mutant phenotype

Genes annotated directly (6):
- Ppargc1a (PPARG coactivator 1 alpha): involved in, IEP PMID:23443926
- Gk (glycerol kinase): involved in, IEP PMID:12736183
- Nr1h4 (nuclear receptor subfamily 1, group H, member 4): involved in, IMP PMID:19418582
- Egr1 (early growth response 1): involved in, IEP PMID:7905536
- Prkd1 (protein kinase D1): involved in, IDA PMID:16648482
- Col1a2 (collagen type I alpha 2 chain): involved in, IEP PMID:1951630

Further genes annotated to more specific terms (8):
Il1rn Mir106a Ccn1 Crot Bdnf Aplp1 Mir17 App
